peroxisome biogenesis disorder 6B
Drosophila melanogaster, Alliance of Genome Resources disease annotations

A peroxisomal biogenesis disorder that is characterized by the overlapping phenotypes of neonatal adrenoleukodystrophy and infantile Refsum disease and that has material basis in compound heterozygous mutation in the PEX10 gene on chromosome 1p36.

Identifier: DOID:0081435
Synonyms: PBD6B
Parent terms: is a autosomal recessive disease; is a peroxisomal biogenesis disorder
Evidence codes: IEA electronic annotation

Associated genes (1):
- Pex10 (Peroxin 10): implicated via orthology, IEA based on PEX10 (Hsa)
